# TOV112D

Organism: Homo sapiens
Source: Harmonizome dataset CCLE Cell Line Gene Expression Profiles
Set type: cell line
Association: gene-cell line associations by differential expression of gene across cell lines
Measurement: gene expression by microarray

TOV-112D is a human epithelial cell line initiated in October of 1992 from a patient with early onset ovarian cancer. The patient was of French-Canadian descent with an unknown family history of ovarian cancer. (Experimental Factor Ontology, EFO_0005263)

High expression (364):
HDAC9, ZNF219, PRL, CEP112, ATXN2, LINC00327, CYB5B, PCM1, RARG, NAB2, PBDC1, PDGFRL, PHF23, MEIS3, GCG, SLC38A11, LINC00314, KRT12, METTL3, CYP1B1-AS1, CHD8, ZCCHC12, NCAM2, APEX1, RARB,
COBLL1, NLGN3, PIP5K1A, FAM171A2, MFAP2, PARP2, CDC50B, ROCK1, DNM3OS, SLC25A35, JAM2, CCDC102A, FMN2, ANKFN1, SUPT16H, HTR7P1, ETAA1, LOC100506122, IFIH1, M1AP, SLC25A48, ABI2, NME4, ZNF474, MGC27382,
SEC14L4, EPYC, GSG1, ROBO2, PIANP, SPAG7, GNAI1, AXIN2, OXR1, FANCC, MED6, MAP3K12, CLDN11, HEY2, SACS, MIR1915HG, CDH12, PIGC, DVL2, OLFM3, TEX15, TWIST1, HSD17B14, GLI1, AAAS,
LAMC3, CRK, PTRH2, ZNF503-AS2, ISYNA1, TMEM95, MMP10, GPKOW, MEIS1, IZUMO2, ABRA, PCDH18, KERA, KRTAP4-7, NONO, COX20, NUP35, NAV3, DGKH, PIP4P1, ZNF771, EPHA7, MAMSTR, HOXC12, REEP2,
CACNA1G, KPNB1, HSP90AB1, IWS1, ANKRD34A, PNMA1, TIMM23, MTUS1, ABCD2, HOXB4, KRAS, METTL17, RIMS1, TNFRSF19, TIGD1, SIRT4, VWA8, PTMS, ANKFY1, VASH1, CAND2, FSAF1, NUDT14, NIPSNAP1, FAM171B,
CDCA4, RPRML, CHTF8, GNAT3, AHSA1, SUOX, HOXC10, TLE1, FGF20, DNAJC7, SLIRP-OT1, HES7, PCDHB5, SSB, USP11, PDE4A, PCSK1N, TCEAL4, ZIC4, RBM20, PFN1, CAD, ST6GALNAC6, RAB34, EPHA3,
TRIM48, HSD11B1L, APCDD1, TBX2, METTL13, PRKCH, ESX1, ADAMTS1, WIF1, RRP1, CDC123, CALCRL, SLC7A3, PCDHB3, CXCL14, COL3A1, CISD1, TMEM132C, SLF1, LSAMP, SKIDA1, NSMF, XRCC3, ZNF503, ATP5MJ,
APEX2, ETFRF1, CUBN, ZNF287, GPR162, SLC38A6, CHST10, VARS1, CDC5L, WDR75, GTF2H5, ELK1, USP53, MDFI, HEBP1, SEPTIN2, ATAT1, SIX1, METTL8, SEMA3D, ATIC, LAS1L, CSRNP3, DNM3, SMYD1,
CA11, FRG2C, RGCC, ERAL1, TTC5, PRRT2, SLC17A7, MPP2, PRICKLE3, NDUFB1, NUP188, ERCC3, LINC00320, TERB1, SV2A, NUDT5, LGI4, C17orf100, DIO2, PDE5A, RBM17, SNRNP70, FGF11, TRUB2, ANKRD13B,
TPR, CSN3, LOC100505555, MSX1, TRMT5, ADAM11, EIF2B4, PWP1, ACACB, PRPF8, TEX10, METTL16, RNFT1, CABP1, PRTFDC1, ANGEL1, ZC3H14, HOXA1, FUS, PCGF1, NDRG2, ZC4H2, DLST, KIFC1, CNTNAP4,
ZNF605, SIX4, SVEP1, GSTZ1, DHX30, KLHL41, FLJ41757, TP53, LAMA2, NRBP1, CEP78, CPT1C, MYO16, TAF11, ERH, ARMCX4, RUNX1T1, DDX24, NDUFB11, PNMA2, DUSP19, CCT4, SGCG, NBEA, A2M,
NUP93, LIX1, RASL10A, SLC16A11, RSPO4, CC2D2A, EFTUD2, ZBTB9, SPECC1L, DACT3, MTA1, SNX27, RGS2, TTL, NANP, NAP1L3, BAG6, ZIC1, LRRC4B, MRPS5, BRD3, PCDHB18P, WWC2-AS2, CNTFR, TUBD1,
MCM3AP, TIA1, XRN2, SORBS3, NKRF, HOXC6, EFNB3, ALKBH1, NR2F1, ADAMTS20, SPAG17, ARHGEF25, EPOP, SPRY3, ATP6V1E2, HOTAIRM1, ZSWIM2, SF3B4, KANSL3, TUB, HOXC9, AHCTF1, SAMD1, OTUD5, HAND2,
SMR3B, USP5, POLR2A, GSTA4, AMDHD1, STK11IP, OGN, CBS, IRX5, SNRPB, LOC100505711, RBM19, PPP2R5D, UBQLN2, COQ8B, CCT7, TEDC1, SPRN, FTO, TSR2, MRPS9, GPR173, HEY1, GPRASP3, CPED1,
TRO, DBF4B, MAB21L1, VMP1, WDR59, ZNF280C, NEK9, DDX23, STXBP4, PPY2P, MYOZ2, NUP107, IGF2BP1, ACTN3

Low expression (128):
- SSR1 (signal sequence receptor subunit 1)
- SYCP1 (synaptonemal complex protein 1)
- TRPM1 (transient receptor potential cation channel subfamily M member 1)
- PSENEN (presenilin enhancer, gamma-secretase subunit)
- RNF141 (ring finger protein 141)
- SUGT1P3 (SUGT1 pseudogene 3)
- FARS2 (phenylalanyl-tRNA synthetase 2, mitochondrial)
- DNAJB9 (DnaJ heat shock protein family (Hsp40) member B9)
- NUDT16 (nudix hydrolase 16)
- TMEM14C (transmembrane protein 14C)
- GADD45A (growth arrest and DNA damage inducible alpha)
- OSBPL2 (oxysterol binding protein like 2)
- TAAR1 (trace amine associated receptor 1)
- SNRNP48 (small nuclear ribonucleoprotein U11/U12 subunit 48)
- SP140L (SP140 like nuclear body protein)
- SLC35B3 (solute carrier family 35 member B3)
- ESYT2 (extended synaptotagmin 2)
- TCERG1L (transcription elongation regulator 1 like)
- SLC7A10 (solute carrier family 7 member 10)
- NFKBIZ (NFKB inhibitor zeta)
- DDIT4 (DNA damage inducible transcript 4)
- CCDC102B (coiled-coil domain containing 102B)
- CRADD (CARD and death domain containing adaptor protein)
- KIR3DL1 (killer cell immunoglobulin like receptor, three Ig domains and long cytoplasmic tail 1)
- MTLN (mitoregulin)
- OSER1 (oxidative stress responsive serine rich 1)
- CCT5 (chaperonin containing TCP1 subunit 5)
- OTOR (otoraplin)
- DNAJC21 (DnaJ heat shock protein family (Hsp40) member C21)
- PNPLA8 (patatin like domain 8, phospholipase A2)
- ZNF619 (zinc finger protein 619)
- RANGRF (RAN guanine nucleotide release factor)
- DNAJC5 (DnaJ heat shock protein family (Hsp40) member C5)
- PPP3CA (protein phosphatase 3 catalytic subunit alpha)
- CREBRF (CREB3 regulatory factor)
- RANBP9 (RAN binding protein 9)
- RIOK3 (RIO kinase 3)
- TRAV20 (T cell receptor alpha variable 20)
- ARHGAP25 (Rho GTPase activating protein 25)
- ZIM3 (zinc finger imprinted 3)
- MINAR1 (membrane integral NOTCH2 associated receptor 1)
- LGSN (lengsin, lens protein with glutamine synthetase domain)
- ICAM3 (intercellular adhesion molecule 3)
- SLC9A8 (solute carrier family 9 member A8)
- DCTPP1 (dCTP pyrophosphatase 1)
- ZNF701 (zinc finger protein 701)
- SMARCA2 (SWI/SNF related BAF chromatin remodeling complex subunit ATPase 2)
- HARBI1 (harbinger transposase derived 1)
- LOC339568
- IL23R (interleukin 23 receptor)
- KL (klotho)
- DORIP1 (dopamine receptor interacting protein 1)
- TMEM167B (transmembrane protein 167B)
- LOC100507600
- DNAJC3 (DnaJ heat shock protein family (Hsp40) member C3)
- TNFRSF17 (TNF receptor superfamily member 17)
- DPM1 (dolichyl-phosphate mannosyltransferase subunit 1, catalytic)
- ARRDC3 (arrestin domain containing 3)
- PGBD3 (piggyBac transposable element derived 3)
- OR2L13 (olfactory receptor family 2 subfamily L member 13)
- TSPAN1 (tetraspanin 1)
- TMED5 (transmembrane p24 trafficking protein 5)
- LDHAL6B (lactate dehydrogenase A like 6B)
- CANX (calnexin)
- DOP1A (DOP1 leucine zipper like protein A)
- TMEM179B (transmembrane protein 179B)
- ZSCAN16 (zinc finger and SCAN domain containing 16)
- ANXA2P3 (annexin A2 pseudogene 3)
- KRT19P2 (keratin 19 pseudogene 2)
- IGLL1 (immunoglobulin lambda like polypeptide 1)
- STX16 (syntaxin 16)
- CPA2 (carboxypeptidase A2)
- PHOX2B (paired like homeobox 2B)
- MCUR1 (mitochondrial calcium uniporter regulator 1)
- LYPLAL1 (lysophospholipase like 1)
- LIN7C (lin-7 cell polarity scaffold C)
- TAB3 (TGF-beta activated kinase 1 (MAP3K7) binding protein 3)
- MGST2 (microsomal glutathione S-transferase 2)
- ATG4D (autophagy related 4D cysteine peptidase)
- RNF14 (ring finger protein 14)
- TMEM14B (transmembrane protein 14B)
- PPP3CA-DT (PPP3CA divergent transcript)
- AIMP1 (aminoacyl tRNA synthetase complex interacting multifunctional protein 1)
- NOL7 (nucleolar protein 7)
- CASP4 (caspase 4)
- DUSP22 (dual specificity phosphatase 22)
- IFT46 (intraflagellar transport 46)
- MPC1 (mitochondrial pyruvate carrier 1)
- WHAMM (WASP homolog associated with actin, golgi membranes and microtubules)
- APOL2 (apolipoprotein L2)
- PCGF5 (polycomb group ring finger 5)
- SH3GLB1 (SH3 domain containing GRB2 like, endophilin B1)
- RBM46 (RNA binding motif protein 46)
- RNF148 (ring finger protein 148)
- TMCO4 (transmembrane and coiled-coil domains 4)
- UNC93B1 (unc-93B1 regulator of TLR signaling)
- C3orf85 (chromosome 3 open reading frame 85)
- CDYL2 (chromodomain Y like 2)
- GSDMD (gasdermin D)
- REPS2 (RALBP1 associated Eps domain containing 2)
- ACOT8 (acyl-CoA thioesterase 8)
- FCHSD1 (FCH and double SH3 domains 1)
- GLMP (glycosylated lysosomal membrane protein)
- STK17A (serine/threonine kinase 17a)
- NR1D2 (nuclear receptor subfamily 1 group D member 2)
- SLC25A16 (solute carrier family 25 member 16)
- PTPRE (protein tyrosine phosphatase receptor type E)
- RNF19A (ring finger protein 19A, RBR E3 ubiquitin protein ligase)
- TUBA4A (tubulin alpha 4a)
- SEC24C (SEC24 homolog C, COPII component)
- OAZ1 (ornithine decarboxylase antizyme 1)
- CDKN1A (cyclin dependent kinase inhibitor 1A)
- TYW1 (tRNA-yW synthesizing protein 1 homolog)
- RAB12 (RAB12, member RAS oncogene family)
- XBP1 (X-box binding protein 1)
- SEC22A (SEC22 homolog A, vesicle trafficking protein)
- NCEH1 (neutral cholesterol ester hydrolase 1)
- ATP13A3 (ATPase 13A3)
- NDUFAF6 (NADH:ubiquinone oxidoreductase complex assembly factor 6)
- SLU7 (spliceosome associated SLU7)
- COLEC11 (collectin subfamily member 11)
- ZZZ3 (zinc finger ZZ-type containing 3)
- HEMK1 (HemK methyltransferase 1, mitochondrial release factors N(5)-glutamine)
- SP140 (SP140 nuclear body protein)
- LNPK (lunapark, ER junction formation factor)
- HUS1 (HUS1 checkpoint clamp component)
- CYB561D1 (cytochrome b561 family member D1)
- PSMG4 (proteasome assembly chaperone 4)
